# External auditory canal aplasia/hypoplasia

Organism: Homo sapiens
Source: Orphanet rare diseases and associated genes

A rare, otorhinolaryngological malformation characterized by failure in development of the external ear canal resulting in variable degree of malformations ranging from complete absence to mild stenosis and malformation of the middle ear. It is typically unilateral, it manifests with hearing loss on the affected side, and might be associated with microtia or hypoplastic pinna, an aberrant facial nerve course, and cholesteatoma.

Associated genes (1):
- TSHZ1 (teashirt zinc finger homeobox 1): disease-causing germline mutation(s) (loss of function), PMID:22152683

Identifier: ORPHA:141074
Parent terms: is a Pinnae and external auditory canal anomaly
